peroxisome fission
Saccharomyces cerevisiae S288C, Gene Ontology annotations

The division of a mature peroxisome within a cell to form two or more separate peroxisome compartments.

Identifier: GO:0016559
Synonyms: peroxisome division; peroxisome proliferation
Parent terms: is a organelle fission; part of peroxisome organization
Aspect: biological process
Evidence codes: IBA biological aspect of ancestor; IDA direct assay; IEA electronic annotation; IGI genetic interaction; IMP mutant phenotype

Genes annotated directly (11):
- RPN11 (proteasome regulatory particle lid subunit RPN11): involved in, IMP PMID:19773362
- MDV1 (Mdv1p): involved in, IGI with VPS1 PMID:18445678; IGI with CAF4 PMID:18445678
- PEX11 (Pex11p): involved in, IDA PMID:20826455; IMP PMID:7721939; IMP PMID:7860627; IEA; 1 more
- CAF4 (Caf4p): involved in, IGI with VPS1 PMID:18445678; IGI with MDV1 PMID:18445678; IBA
- RTG1 (Rtg1p): involved in, IDA PMID:7629125
- FIS1 (Fis1p): involved in, IGI with VPS1 PMID:18445678; IBA
- PEX25 (Pex25p): involved in, IDA PMID:20826455; IEA
- RTG3 (Rtg3p): involved in, IDA PMID:7629125
- DNM1 (dynamin-related GTPase DNM1): involved in, IGI with VPS1 PMID:18445678; IBA; IEA
- PEX27 (Pex27p): acts upstream of or within, IGI with DNM1 PMID:36825558; IMP PMID:36825558 | involved in, IDA PMID:20826455
- VPS1 (dynamin-like GTPase VPS1): involved in, IMP PMID:18445678; IBA

Complexes and other annotated entities (1):
- RTG transcription factor complex: involved in, IDA PMID:7629125
